Disease: UV-sensitive syndrome
Species: Rattus norvegicus
Database: Alliance of Genome Resources disease annotations
Description: A skin disease characterized by photosensitivity and liver spots (solar lentigines).
Identifier: DOID:0060240
Parent terms: is a autosomal recessive disease; is a syndrome; is a photosensitivity disease
Evidence codes: IEA electronic annotation

Associated genes (3):
- Ercc6 (ERCC excision repair 6, chromatin remodeling factor): implicated via orthology, IEA based on ERCC6 (Hsa)
- Ercc8 (ERCC excision repair 8, CSA ubiquitin ligase complex subunit): implicated via orthology, IEA based on ERCC8 (Hsa)
- Uvssa (UV-stimulated scaffold protein A): implicated via orthology, IEA based on UVSSA (Hsa)
